Organism: Aspergillus nidulans FGSC A4
Source: Gene Ontology annotations
Aspect: biological process
Evidence codes: IBA biological aspect of ancestor; IEA electronic annotation

Genes annotated directly (2):
- ANIA_06045 (copper chaperone CCS1): involved in, IBA
- sodA: involved in, IBA

Genes annotated directly: involved in, IEA (4):
ANIA_00785 ANIA_01131 sod2 trr1

GO term: removal of superoxide radicals
Any process, acting at the cellular level, involved in removing superoxide radicals (O2-) from a cell or organism, e.g. by conversion to dioxygen (O2) and hydrogen peroxide (H2O2).
Identifier: GO:0019430
Synonyms: cellular detoxification of superoxide radicals; removal of O2-; removal of oxygen free radicals
Parent terms: is a superoxide metabolic process; is a cellular oxidant detoxification; part of cellular response to superoxide
